Organism: Danio rerio
Source: ZFIN single-gene phenotypes, by affected structure or process
Aspect: zebrafish anatomy

Genes whose perturbation gives this phenotype (26):
- hps5 (HPS5 biogenesis of lysosomal organelles complex 2 subunit 2): (increased permeability) lri500Tg + MO2-hps5 ZDB-PUB-191130-2; (increased permeability) lri500Tg + MO3-hps5 ZDB-PUB-191130-2
- elmo2 (engulfment and cell motility 2): (sprouting angiogenesis decreased process quality) elmo2<zf3696/zf3696>; y1Tg ZDB-PUB-220726-21
- tnnt2a (troponin T type 2a (cardiac)): (blood vessel lumenization decreased process quality) sd2Tg/sd2Tg; y1Tg/y1Tg + MO1-tnnt2a ZDB-PUB-210319-22; (morphogenesis of a branching structure decreased process quality) sd2Tg/sd2Tg; y1Tg/y1Tg + MO1-tnnt2a ZDB-PUB-210319-22; (spatial pattern) sd2Tg/sd2Tg; y1Tg/y1Tg + MO1-tnnt2a ZDB-PUB-210319-22
- pdx1 (pancreatic and duodenal homeobox 1): (sprouting angiogenesis increased process quality) y1Tg + MO1-pdx1 ZDB-PUB-201002-181; (sprouting angiogenesis increased process quality) pdx1<uh10/+>; y1Tg ZDB-PUB-200307-17; (increased branchiness) pdx1<uh10/+>; y1Tg ZDB-PUB-200307-17; 3 more
- dzip1 (DAZ interacting zinc finger protein 1): (increased branchiness) dzip1<ts294e/ts294e>; s896Tg; z200Tg ZDB-PUB-220315-33
- pitx2 (paired-like homeodomain 2): (has extra parts of type hyaloid vessel) y1Tg + MO4-pitx2 ZDB-PUB-120207-8
- fkrp (fukutin related protein): (deformed) y1Tg + MO1-fkrp ZDB-PUB-110921-31; (decreased size) y1Tg + MO1-fkrp ZDB-PUB-110921-31
- aldh3a1 (aldehyde dehydrogenase 3 family, member A1): (increased diameter) aldh3a1<zf3260/zf3260>; y1Tg ZDB-PUB-201002-181
- elmo3 (engulfment and cell motility 3): (increased branchiness) elmo3<zf3697/zf3697>; y1Tg ZDB-PUB-220726-21
- rcbtb1 (regulator of chromosome condensation (RCC1) and BTB (POZ) domain containing protein 1): (blood vessel lumenization disrupted) y1Tg + CRISPR1-rcbtb1 ZDB-PUB-160226-13; (decreased area) y1Tg + MO1-rcbtb1 ZDB-PUB-160226-13; (decreased thickness) y1Tg + CRISPR1-rcbtb1 ZDB-PUB-160226-13; 3 more
- ndp (norrin cystine knot growth factor NDP): (morphology) y1Tg + MO1-ndp ZDB-PUB-160226-13; (decreased area) y1Tg + MO1-ndp ZDB-PUB-160226-13
- padi2 (peptidyl arginine deiminase, type II): (morphology) zn1Tg + MO3-padi2 ZDB-PUB-170616-5; (morphology) zn1Tg + MO2-padi2 ZDB-PUB-170616-5
- col22a1 (collagen, type XXII, alpha 1): (hemorrhagic) col22a1<ci16/ci16> ZDB-PUB-181215-6
- fzd4 (frizzled class receptor 4): (ventral margin morphology) fzd4<zf3345/zf3345>; y1Tg (AB) ZDB-PUB-191001-8
- cd2ap (CD2 associated protein): (decreased amount) lri500Tg + MO1-cd2ap ZDB-PUB-190627-5
- mgf: (irregular spatial pattern) mgf<nt5/nt5> ZDB-PUB-071023-7; (degenerate) mgf<nt5/nt5> ZDB-PUB-071023-7
- plxnd1 (plexin D1): (increased amount) plxnd1<unspecified/unspecified>; y1Tg ZDB-PUB-091120-75; (structure) plxnd1<fov01b/fov01b> ZDB-PUB-071023-7; (increased amount) plxnd1<fov01b/fov01b> ZDB-PUB-071023-7; 1 more
- itga4 (integrin subunit alpha 4): (hemorrhagic) itga4<ko108/ko108>; ko111Tg ZDB-PUB-191005-5
- vhl (von Hippel-Lindau tumor suppressor): (branched) vhl<hu2081/+>; vhl<hu2117/+> ZDB-PUB-100330-19; (malformed) vhl<hu2081/+>; vhl<hu2117/+> ZDB-PUB-100330-19; (morphology) vhl<hu2117/hu2117>; y1Tg ZDB-PUB-150414-6
- fktn (fukutin): (decreased size) y1Tg + MO2-fktn ZDB-PUB-110921-31; (deformed) y1Tg + MO2-fktn ZDB-PUB-110921-31
- znf703 (zinc finger protein 703): (malformed) WT + MO1-znf703 ZDB-PUB-090204-20
- elmo1 (engulfment and cell motility 1 (ced-12 homolog, C. elegans)): (decreased branchiness) elmo1<zf3695/zf3695>; y1Tg ZDB-PUB-220726-21; (sprouting angiogenesis decreased process quality) elmo1<zf3695/zf3695>; y1Tg ZDB-PUB-220726-21
- znf408 (zinc finger protein 408): (morphology) y1Tg + MO2-znf408 ZDB-PUB-130708-16; (morphology) y1Tg + MO1-znf408 ZDB-PUB-130708-16
- foxc1a (forkhead box C1a): (malformed) foxc1a<mw711/mw711>; y1Tg ZDB-PUB-200729-7
- hps1 (HPS1 biogenesis of lysosomal organelles complex 3 subunit 1): (increased permeability) lri500Tg + MO2-hps1 ZDB-PUB-191130-2; (increased permeability) lri500Tg + MO1-hps1 ZDB-PUB-191130-2
- lmo2 (LIM domain only 2 (rhombotin-like 1)): (increased permeability) lmo2<vu270/vu270>; s896Tg ZDB-PUB-120724-24; (dilated) lmo2<vu270/vu270>; s896Tg ZDB-PUB-120724-24; (dilated) lmo2<vu270/vu270>; s896Tg; vu157Tg; vu271Tg ZDB-PUB-120724-24; 1 more

Further genes annotated to more specific terms (27):
- vegfba (vascular endothelial growth factor Ba)
- cldn3c (claudin 3c)
- tln1 (talin 1)
- mab21l2 (mab-21-like 2)
- kmt2d (lysine methyltransferase 2D)
- acvrl1 (activin A receptor like type 1)
- sulf2a (sulfatase 2a)
- sulf1 (sulfatase 1)
- grik5 (glutamate ionotropic receptor kainate type subunit 5)
- pax2a (paired box 2a)
- mfap2 (microfibril associated protein 2)
- cldn5a (claudin 5a)
- rnf213a (ring finger protein 213a)
- cfi (complement factor I)
- sema3fa (sema domain, immunoglobulin domain (Ig), short basic domain, secreted, (semaphorin) 3Fa)
- yap1 (Yes1 associated transcriptional regulator)
- hs6st2 (heparan sulfate 6-O-sulfotransferase 2)
- akr1a1a (aldo-keto reductase family 1, member A1a (aldehyde reductase))
- pld1a (phospholipase D1a)
- insra (insulin receptor a)
- insrb (insulin receptor b)
- birc5a (baculoviral IAP repeat containing 5a)
- npnta (nephronectin a)
- vegfaa (vascular endothelial growth factor Aa)
- krit1 (KRIT1 ankyrin repeat containing)
- sulf2b (sulfatase 2b)
- f2r (coagulation factor II thrombin receptor)

Phenotype: ocular blood vessel
Blood vessel within the eye.
Identifier: ZFA:0007057
Synonyms: eye vasculature; optic vasculature
Parent terms: is a cranial blood vessel
Child terms with annotated genes: optic artery (2); hyaloid vessel (23); inner optic circle (9); optic choroid vascular plexus (8)
